Organism: Rattus norvegicus
Source: Rat Genome Database disease ontology annotations
Evidence codes: ISO sequence orthology

Genes annotated directly (1):
- Ncaph (non-SMC condensin I complex, subunit H): ISO from OMIM; ISO from ClinVar PMID:25741868

Disease: primary autosomal recessive microcephaly 23
A primary autosomal recessive microcephaly that has material basis in homozygous mutation in the NCAPH gene on chromosome 2q11.
Identifier: DOID:0051034
Synonyms: MCPH23
Parent terms: is a autosomal recessive primary microcephaly
